Organism: Mus musculus
Source: Gene Ontology annotations
Aspect: biological process
Evidence codes: IEA electronic annotation; IMP mutant phenotype; ISO sequence orthology

Genes annotated directly (2):
- Egr1 (early growth response 1): involved in, IMP PMID:8703054
- Dgkq (diacylglycerol kinase, theta): involved in, IEA; ISO

Further genes annotated to more specific terms (1):
- Ppargc1a (peroxisome proliferative activated receptor, gamma, coactivator 1 alpha)

GO term: regulation of progesterone biosynthetic process
Any process that modulates the frequency, rate or extent of progesterone biosynthetic process.
Identifier: GO:2000182
Synonyms: regulation of progesterone anabolism; regulation of progesterone biosynthesis; regulation of progesterone formation; regulation of progesterone synthesis
Parent terms: is a regulation of ketone biosynthetic process; is a regulation of hormone biosynthetic process; is a regulation of steroid biosynthetic process
Regulates: regulates progesterone biosynthetic process
Child terms with annotated genes: positive regulation of progesterone biosynthetic process (1)
